Organism: Homo sapiens
Source: Harmonizome dataset GO Biological Process Annotations 2023
Set type: biological process
Association: gene-biological process associations from curated gene annotations
Measurement: association by literature curation

Genes (34):
ABI2, ABI3, ACTR2, ACTR3, AKIRIN1, ARPC2, AUTS2, AVIL, BRK1, CAPZB, CARMIL2, CDC42, CLRN1, CYFIP1, DMTN, EPHA2, FER, FSCN1, MSTN, NCKAP1, NRG1, OCLN, PIK3CA, PIK3R1, PLCE1,
PLXNB3, RAC1, RAC2, SLIT2, TWF1, TWF2, WAS, WASF2, WNT1

Gene list: regulation of lamellipodium assembly
Any process that modulates the rate, frequency or extent of the formation of a lamellipodium, a thin sheetlike extension of the surface of a migrating cell. (Gene Ontology, GO_0010591)
Link: http://amigo.geneontology.org/amigo/term/GO_0010591
